Organism: Homo sapiens
Source: miEAA, NPInter mature

microRNAs (4):
- hsa-miR-141-3p
- hsa-miR-155-3p
- hsa-miR-23b-3p
- hsa-miR-324-3p

microRNA set: CLUAP1
